Organism: Xenopus tropicalis
Source: Alliance of Genome Resources disease annotations
Evidence codes: IEA electronic annotation

Associated genes (1):
- ifih1 (interferon induced, with helicase C domain 1): implicated via orthology, IEA based on IFIH1 (Hsa)

Disease: immunodeficiency 95
A primary immunodeficiency disease that is characterized by the onset of recurrent and severe viral respiratory infections in infancy or early childhood and that has material basis in homozygous loss-of-function mutation in the IFIH1 gene on chromosome 2q24.
Identifier: DOID:0061065
Synonyms: IMD95
Parent terms: is a autosomal recessive disease; is a primary immunodeficiency disease
